Gene set: OSR2 human tf ARCHS4 coexpression
Species: Homo sapiens
Database: Enrichr library ARCHS4 TFs Coexp
Set type: genes whose expression correlates most with the named gene across public RNA-seq samples
Resource: http://amp.pharm.mssm.edu/archs4

Genes (299):
PTK7, POLR2MP1, NAGLU, FKBP10, MRGPRF, CERCAM, HEG1, LOX, GNS, MYO1D, RHBDF1, EMILIN1, TRAM2, ADM, GDF10, RRAS, ABL1, MMP2, LAMC1, ELN, SULF1, SLC2A10, PDGFRB, ADAMTS2, MME,
PLAC9, PPIC, TGFB1I1, ZHX3, PAMR1, MYO1C, COPZ2, NID1, LRP1, CCBE1, SMOC2, JDP2, MYL9, THY1, COL14A1, MYOF, IGFBP5, EVA1B, HDLBP, MXRA5, APCDD1, XG, ZCCHC24, SELENON, COL5A1,
UTP14A, ALDH1L2, A4GALT, MTND4P11, TBX18, FN1, TNS2, TSPAN4, MARVELD1, USP53, SH3PXD2A, IFITM3, LGALS1, TNXB, SNX18, TIMP2, NUCB1, RNF112, PSG5, ARID5B, HOXA11, COL6A1, LAMB1, OLFML1, MASP1,
CRTAP, LUM, VEGFC, ATP8B2, C1R, RCN3, EVC, FBLN2, C1S, FRMD6, TEAD3, IGFBP6, IL1R1, CD81, LOXL1, MFAP4, TNS3, ANGPTL2, DRAM1, NDST1, TSPAN9, LAYN, CCDC80, NID2, ATP2B4,
MFGE8, FBLN5, SERTAD3, TWIST1, LTBP4, CTB-167G5.7, SNAI2, CNTLN, ISLR, EXT2, B3GNT9, FBLN1, CDH11, SERPINH1, PCDH18, SOS1, SH2D4A, KDELR3, CYTH3, LRRN4CL, SLC39A13, PCDHGB5, SYDE1, RAB34, SEPTIN11,
TNFRSF11B, THBS1, DPP4, SHOX2, SDF4, EHD2, GNA11, GAS1, TBX15, ITGBL1, ZDHHC7, ATF7, FOXF2, GAS6, SEMA5A, HOXC11, GLT8D2, GREM1, TWIST2, TBX2, SORBS3, PRRX2, COL15A1, SERPINE2, CTSF,
H6PD, CKAP4, RP11-30L15.4, GPX8, PLOD1, MKX, CAVIN1, COL6A3, DOCK1, STC2, EXOC7, FAM114A1, SGCG, CD151, PRELP, CHRM2, PCDHGA12, C7, FSTL1, NTN4, HTRA1, TBX5, MMP27, LAMB2, ST6GALNAC4P1,
PTGIS, MEGF6, PRSS12, TMTC1, ADCY3, TBX3, PMP22, HTRA3, IL6ST, ADGRD1, ZNF222, KIRREL1, RAB3IL1, LAPTM4A, DKK1, GLIS2, USP40, COL6A2, TMEM119, VASN, ECM1, IRAG1, FBN1, DCN, ADAMTS8,
COL1A1, SSC5D, WNT2, FZD1, NCSTN, MOXD1, CPZ, COL16A1, NFIX, OSR1, CTSK, SNED1, CALU, PTX3, CCKAR, CPXM2, WNT5A, BAG2, DAB2, CLMP, CYB5R3, CYBRD1, SMPD1, AMOTL2, LRP10,
COL1A2, MEDAG, THBS2, PKD2, QSOX1, ALPK2, PCOLCE, ADAM33, EFEMP2, SVEP1, CLDN11, FMOD, ACKR4, ADAMTS1, TBC1D2B, MRC2, SCARF2, IGFBP4, PCDHGA2, PDGFRA, OSMR, DDR2, VSTM5, GPR176, RARG,
TWSG1, RBPMS, SRPX, SERPING1, ADGRA2, LTBP2, PLAGL1, PARVA, PODN, TGFBR3, NBL1, SNX33, NFIC, LPAR1, AEBP1, CD248, KANK2, GPR153, PRRX1, LAMA2, ANTXR1, RPS6KA2, FKBP9, THSD1, PLBD2,
SOD3, CREB3L1, CITED2, CNOT12, EXT1, ADAMTS5, CALD1, BDKRB2, IRS1, SNX9, PLPP3, NFATC4, COL12A1, RAI2, MXRA8, LIMA1, SELENOM, GNG12, RECK, NEMP2, TCF21, MYLK, LAMA4, SLIT3
